Disease: Seckel syndrome
Species: Xenopus laevis
Database: Alliance of Genome Resources disease annotations
Description: A syndrome characterized by intrauterine growth retardation and postnatal dwarfism with microcephaly and intellectual disability.
Identifier: DOID:0050569
Synonyms: bird-headed dwarfism; Harper's syndrome; microcephalic primordial dwarfism; SCKL; Virchow-Seckel dwarfism
Parent terms: is a autosomal recessive disease; is a syndrome; is a Multiple Abnormalities
Child terms with annotated genes: Seckel syndrome 9 (1); Seckel syndrome 6 (2); Seckel syndrome 1 (1); Seckel syndrome 10 (1); Seckel syndrome 8 (1); Seckel syndrome 4 (2); Seckel syndrome 7 (1); Seckel syndrome 5 (2); Seckel syndrome 2 (2)
Evidence codes: IEA electronic annotation

Associated genes (2):
- cep295.S (centrosomal protein 295 S homeolog): implicated via orthology, IEA based on CEP295 (Hsa)
- cdk5rap2.L (CDK5 regulatory subunit associated protein 2 L homeolog): implicated via orthology, IEA based on CDK5RAP2 (Hsa)

Further genes annotated to more specific terms (13):
- rbbp8.L (retinoblastoma binding protein 8 L homeolog)
- dna2.S (DNA replication helicase/nuclease 2 S homeolog)
- cpap.L (centrosome assembly and centriole elongation protein L homeolog)
- cep152.L (centrosomal protein 152kDa L homeolog)
- cep63.S (centrosomal protein 63kDa S homeolog)
- rbbp8.S (retinoblastoma binding protein 8 S homeolog)
- traip.L (TRAF interacting protein L homeolog)
- nin.L (ninein L homeolog)
- cep63.L (centrosomal protein 63kDa L homeolog)
- nsmce2.L (NSE2 (MMS21) homolog, SMC5-SMC6 complex SUMO ligasee L homeolog)
- atr.L (ATR serine/threonine kinase L homeolog)
- cpapp.S
- cep152.S (centrosomal protein 152kDa S homeolog)
